# INDIBULIN

Organism: Homo sapiens
Source: Probes & Drugs

Targets (15):
- TUBB8 (tubulin beta 8 class VIII): inhibitor; biochemical pActivity 6.6; drug target
- TUBB4A (tubulin beta 4A class IVa): inhibitor; biochemical pActivity 6.6; drug target
- TUBB3 (tubulin beta 3 class III): inhibitor; biochemical pActivity 6.6; drug target
- TUBA1C (tubulin alpha 1c): inhibitor; biochemical pActivity 6.6; drug target
- TUBB2B (tubulin beta 2B class IIb): biochemical pActivity 6.6
- TUBA4A (tubulin alpha 4a): inhibitor; biochemical pActivity 6.6; drug target
- TUBB4B (tubulin beta 4B class IVb): inhibitor; biochemical pActivity 6.6; drug target
- TUBA3C (tubulin alpha 3c): inhibitor; biochemical pActivity 6.6; drug target
- TUBA1A (tubulin alpha 1a): inhibitor; biochemical pActivity 6.6; drug target
- TUBB (tubulin beta class I): inhibitor; biochemical pActivity 6.6; drug target
- TUBA1B (tubulin alpha 1b): inhibitor; biochemical pActivity 6.6; drug target
- TUBB6 (tubulin beta 6 class V): inhibitor; biochemical pActivity 6.6; drug target
- TUBA3E (tubulin alpha 3e): inhibitor; biochemical pActivity 6.6; drug target
- TUBB1 (tubulin beta 1 class VI): inhibitor; biochemical pActivity 6.6; drug target
- TUBB2A (tubulin beta 2A class IIa): inhibitor; biochemical pActivity 6.6; drug target
